# CREB3 (cAMP responsive element binding protein 3)

Organism: Homo sapiens
Source: ChEA3 tissue library, cervix
Content: genes co-expressed with the factor in samples of this tissue

Co-expressed genes (300):
GSTO1, COPS8, B3GALNT1, NAA20, ANAPC13, CAP1, ITGB1BP1, ERH, C5orf15, IFI27L2, TOMM22, ACTR10, GSKIP, EIF2S1, ENOPH1, SCOC, CDC42, NXT1, PSMC1, TMEM230, SNX6, ACTR3, RAB14, IFT52, PCMT1,
DSTN, ANXA2, MLF1, YWHAH, ARG2, VBP1, RAB1A, YWHAE, NEDD8, ELOVL4, MRPL15, MRPL39, RALB, ADH5, ADAM19, BEX2, PAFAH1B2, GYG1, RAB10, TFPI2, YIPF5, RP11-73M18.2, RBBP9, ATG4A, ARL6,
VAMP3, PI4K2B, MRPS10, ARPC1A, GSTP1, TSN, ARFIP1, GPR19, TMEM184C, CORO1C, OCIAD2, PLPBP, SELENOT, RTF2, CPNE3, EVA1A, KPNA3, RPS6, TINF2, PFN2, SLC66A1LP, TMED7, TMX1, PTMA, PALM2AKAP2,
ARPC2, AMIGO2, CHMP2B, DCTN3, PREP, TRAM1L1, RNF7, RAP2A, CNIH1, RBM18, PPP6C, PRNP, HMCES, YIPF1, RMI1, DUSP11, FAM3C, FAM3C2P, PAK2, EFNB2, ASNSD1, MATN3, PPP1R8, ARL4C, PCNP,
CMPK1, YWHAQ, TMED10, SPCS3, TBX18, STEAP1, ZMAT2, RAB38, HMGB1, NHLRC1, SYPL1, PSMD14, RGS20, IFNGR2, CGGBP1, TTC1, TRNP1, BMS1P15, GOLGA5, CMAS, IFNLR1, VDAC3, SERINC3, TPM3, RAP1GDS1,
RPL7AP28, ACTL6A, LYPLA1, WIF1, BTC, STOML2, HSPE1P3, TRMT10A, ARL1, NDFIP2, FBXL21P, SNX7, TM2D2, AP3S1, CHMP3, FKBP1A, VEGFC, CYGB, OLA1, MMGT1, MRPS35, PCDHA11, RPSAP52, BEX1, EMB,
CAMK2N1, MUL1, SPIN1, CAPZB, PPIL1, SRP54, HSPE1-MOB4, YWHAZ, IER3IP1, PPP2CA, RALA, PPP1R14C, ANXA7, TCEAL8, B4GALT6, MBOAT2, CYP24A1, ITGA4, GPR150, COMMD8, SLC10A7, UBE2D2, STK24P1, ARF6, UBE2K,
EIF5A2, SQOR, ZNF518B, ASF1A, PARL, TMEM14A, MRPL13, HPF1, SLC26A7, DUSP10, TIPRL, MAGEE1, BCAP29, C18orf54, HMGB3, SDR42E1, FYTTD1, PTHLH, MAGOH, AIDA, GJB2, NCOA4, PPIAP9, S100A2, POPDC3,
COL22A1, C14orf39, RBM46, VTA1, STEAP1B, GDI2, UBAP1, DCBLD2, ZNF878, UAP1, MAOA, MSANTD3, RSPO4, RPS26P4, ADGRF4, SOX9, DCK, ARSI, ALCAM, FLRT3, MOCS2, RAB2A, UBE2R2, CAPZA1, SMIM3,
MANBAL, RP11-478C6.6, RP11-83M16.3, RAB7A, EEF1A1P1, B3GLCT, PEF1, ZBED2, BNIP3P17, GPR87, PIGC, PSMD10, COMMD2, FGFBP1, INPP4B, VSTM2L, GALNT3, ARB2BP, SKA2, PSMB7, DYNC1I2, UBE2F, GCK, SNRPFP1, NEDD1,
FGF5, CDHR1, WDFY1, ACTG1P11, ACTG1P2, MAPRE1, RP11-402P6.12, CRYZ, MMADHC, PLAA, ZNF658B, QRFPR, AC004556.1, S100A14, PCDHB6, MRPL30P1, MED30, ITGB6, GS1-44D20.1, EXOC5, LRR1, SMIM30, PCDHAC1, TMED2, CASP3,
TGFA, LAMC2, LTV1, CGB8, BNC1, PCNPP3, PSMD2, SSR3, C8orf88, DENR, RP11-665C16.9, AD000091.3, RNF20, NEK2P4, CPNE4, EEF1A1P27, RAB11A, CD9, PTBP3, ZC3H15, HNRNPA1P8, C7orf57, CDC20P1, NTM, GABRA5
